Organism: Caenorhabditis elegans
Source: WormBase phenotype annotations

Genes whose perturbation gives this phenotype (178):
- abcf-1 (ABC transporter domain-containing protein): (RNAi) WBPaper00038381
- acs-1: (RNAi) WBPaper00038381
- act-4: (RNAi) WBPaper00038381
- act-5: (RNAi) WBPaper00038381
- air-1: (RNAi) WBPaper00038381
- ani-2: (RNAi) WBPaper00038381
- apc-1 (Anaphase-promoting complex subunit 1): (RNAi) WBPaper00038381
- arf-1: (RNAi) WBPaper00038381
- arp-11: (RNAi) WBPaper00038381
- bcas-2: (RNAi) WBPaper00038381
- bud-13: (RNAi) WBPaper00038381
- C16A3.11: (RNAi) WBPaper00038381
- cap-1: (RNAi) WBPaper00038381
- ccm-3: (RNAi) WBPaper00038381
- cct-2: (RNAi) WBPaper00038381
- cct-7 (T-complex protein 1 subunit eta): (RNAi) WBPaper00038381
- cct-8: (RNAi) WBPaper00038381
- cdc-25.1: (RNAi) WBPaper00038381
- chc-1: (RNAi) WBPaper00038381
- cogc-4: (RNAi) WBPaper00038381
- copa-1: (RNAi) WBPaper00038381
- copb-1: (RNAi) WBPaper00038381
- copb-2: (RNAi) WBPaper00038381
- copd-1: (RNAi) WBPaper00038381
- copg-1: (RNAi) WBPaper00038381
- copz-1: (RNAi) WBPaper00038381
- csn-6 (COP9 signalosome complex subunit 6): (RNAi) WBPaper00038381
- cwf-19L2: (RNAi) WBPaper00038381
- cyb-3: (RNAi) WBPaper00038381
- cyk-4: (RNAi) WBPaper00038381
- cyk-7: (RNAi) WBPaper00038381
- D1007.20 (ncRNA): (RNAi) WBPaper00038381
- dad-1: (RNAi) WBPaper00038381
- dhc-1: (RNAi) WBPaper00038381
- dhc-3: (RNAi) WBPaper00038381
- dlc-1: (RNAi) WBPaper00038381
- dut-1: (RNAi) WBPaper00038381
- dyn-1: (RNAi) WBPaper00038381
- E03H4.8: (RNAi) WBPaper00038381
- ect-2: (RNAi) WBPaper00038381
- eef-1G: (RNAi) WBPaper00038381
- eef-2: (RNAi) WBPaper00038381
- eftu-2: (RNAi) WBPaper00038381
- egg-3: (RNAi) WBPaper00038381
- egg-6: (RNAi) WBPaper00038381
- egl-45: (RNAi) WBPaper00038381
- eif-1: (RNAi) WBPaper00038381
- eif-3.D: (RNAi) WBPaper00038381
- eif-3.E: (RNAi) WBPaper00038381
- emc-2: (RNAi) WBPaper00038381
- epi-1: (RNAi) WBPaper00038381
- erm-1: (RNAi) WBPaper00038381
- etc-1: (RNAi) WBPaper00038381
- evl-20: (RNAi) WBPaper00038381
- F21D5.7: (RNAi) WBPaper00038381
- F46A8.3: (RNAi) WBPaper00038381
- F55B11.2: (RNAi) WBPaper00038381
- fasn-1 (Fatty acid synthase): (RNAi) WBPaper00038381
- gck-1: (RNAi) WBPaper00038381
- gld-1 (Female germline-specific tumor suppressor gld-1): (RNAi) WBPaper00038381
- glp-4: (RNAi) WBPaper00038381
- hcp-3: (RNAi) WBPaper00038381
- hel-1: (RNAi) WBPaper00038381
- him-4: (allele) WBPaper00038412
- hmgr-1 (3-hydroxy-3-methylglutaryl coenzyme A reductase): (RNAi) WBPaper00038381
- hmgs-1: (RNAi) WBPaper00038381
- hrpr-1: (RNAi) WBPaper00038381
- hsp-1: (RNAi) WBPaper00038381
- hsp-90: (RNAi) WBPaper00038381
- iff-1: (RNAi) WBPaper00038381
- ify-1: (RNAi) WBPaper00038381
- ima-3 (Importin subunit alpha-3): (RNAi) WBPaper00038381
- ints-4: (RNAi) WBPaper00038381
- itr-1: (RNAi) WBPaper00038381
- kars-1: (RNAi) WBPaper00038381
- kin-19: (RNAi) WBPaper00038381
- knl-2: (RNAi) WBPaper00038381
- lam-1: (RNAi) WBPaper00038381
- let-502: (RNAi) WBPaper00038381
- let-70: (RNAi) WBPaper00038381
- let-765: (RNAi) WBPaper00038381
- lin-45: (RNAi) WBPaper00038381
- lmn-1 (Lamin-1): (RNAi) WBPaper00038381
- mcm-6: (RNAi) WBPaper00038381
- mdt-15: (RNAi) WBPaper00038381
- mek-2 (Dual specificity mitogen-activated protein kinase kinase mek-2): (RNAi) WBPaper00038381
- mpk-1: (RNAi) WBPaper00038381
- nhr-25: (RNAi) WBPaper00038381
- nkb-1: (RNAi) WBPaper00038381
- nmt-1: (RNAi) WBPaper00038381
- nmy-2: (RNAi) WBPaper00038381
- noah-2: (RNAi) WBPaper00038381
- noca-1: (RNAi) WBPaper00038381
- npp-10: (RNAi) WBPaper00038381
- npp-20: (RNAi) WBPaper00038381
- npp-7: (RNAi) WBPaper00038381
- nud-1: (RNAi) WBPaper00038381
- oma-1: (RNAi) WBPaper00038381
- oops-1: (RNAi) WBPaper00038381
- osgn-1: (RNAi) WBPaper00038381
- ostd-1: (RNAi) WBPaper00038381
- paa-1: (RNAi) WBPaper00038381
- pab-1: (RNAi) WBPaper00038381
- pap-1: (RNAi) WBPaper00038381
- pas-4: (RNAi) WBPaper00038381
- pas-5: (RNAi) WBPaper00038381
- pbs-2: (RNAi) WBPaper00038381
- pbs-3: (RNAi) WBPaper00038381
- pcf-11: (RNAi) WBPaper00038381
- pigb-1: (RNAi) WBPaper00038381
- plrg-1: (RNAi) WBPaper00038381
- pod-1: (RNAi) WBPaper00038381
- prp-38: (RNAi) WBPaper00038381
- ptc-1: (RNAi) WBPaper00038381
- ptr-2 (SSD domain-containing protein): (RNAi) WBPaper00038381
- R151.11 (ncRNA): (RNAi) WBPaper00038381
- R151.12: (RNAi) WBPaper00038381
- R151.13: (RNAi) WBPaper00038381
- R186.3: (RNAi) WBPaper00038381
- R186.8: (RNAi) WBPaper00038381
- rab-11.1: (RNAi) WBPaper00038381
- rab-5: (RNAi) WBPaper00038381
- ran-2: (RNAi) WBPaper00038381
- rga-3: (RNAi) WBPaper00038381
- rhgf-3: (RNAi) WBPaper00038381
- rho-1: (RNAi) WBPaper00038381
- rnr-2: (RNAi) WBPaper00038381
- rog-1: (RNAi) WBPaper00038381
- rpc-25: (RNAi) WBPaper00038381
- rpl-11.1 (Large ribosomal subunit protein uL5A): (RNAi) WBPaper00038381
- rpl-23 (Large ribosomal subunit protein uL14): (RNAi) WBPaper00038381
- rpl-6: (RNAi) WBPaper00038381
- rpl-7A: (RNAi) WBPaper00038381
- rpl-9 (Large ribosomal subunit protein uL6): (RNAi) WBPaper00038381
- rplp-0: (RNAi) WBPaper00038381
- rpn-3: (RNAi) WBPaper00038381
- rpn-6.1: (RNAi) WBPaper00038381
- rpn-7: (RNAi) WBPaper00038381
- rps-13: (RNAi) WBPaper00038381
- rpsa-1: (RNAi) WBPaper00038381
- rpt-1: (RNAi) WBPaper00038381
- sar-1: (RNAi) WBPaper00038381
- sec-12 (WD_REPEATS_REGION domain-containing protein): (RNAi) WBPaper00038381
- sec-16A.1: (RNAi) WBPaper00038381
- sec-23: (RNAi) WBPaper00038381
- sec-24.1: (RNAi) WBPaper00038381
- sftb-1: (RNAi) WBPaper00038381
- smgl-1: (RNAi) WBPaper00038381
- snap-1: (RNAi) WBPaper00038381
- snr-1: (RNAi) WBPaper00038381
- snr-6: (RNAi) WBPaper00038381
- spin-2: (RNAi) WBPaper00038381
- spk-1: (RNAi) WBPaper00038381
- sqt-1 (Cuticle collagen sqt-1): (RNAi) WBPaper00038381
- srpa-68: (RNAi) WBPaper00038381
- syf-1 (Pre-mRNA-splicing factor SYF1): (RNAi) WBPaper00038381
- syf-3 (Pre-mRNA-splicing factor Syf1/CRNKL1-like C-terminal HAT-repeats domain-containing protein): (RNAi) WBPaper00038381
- T05G5.17: (RNAi) WBPaper00038381
- tag-335: (RNAi) WBPaper00038381
- tba-1: (RNAi) WBPaper00038381
- tbg-1: (RNAi) WBPaper00038381
- tbx-33: (RNAi) WBPaper00038381
- teg-4: (RNAi) WBPaper00038381
- tpxl-1: (RNAi) WBPaper00038381
- ubq-1: (RNAi) WBPaper00038381
- ule-1: (RNAi) WBPaper00038381
- unc-32: (RNAi) WBPaper00038381
- unc-45: (RNAi) WBPaper00038381
- utp-14: (RNAi) WBPaper00038381
- vha-14: (RNAi) WBPaper00038381
- vha-17: (RNAi) WBPaper00038381
- wee-1.3: (RNAi) WBPaper00038381
- Y24D9A.10: (RNAi) WBPaper00038381
- Y24D9A.9: (RNAi) WBPaper00038381
- Y32G9B.1: (RNAi) WBPaper00038381
- Y51H7C.41: (RNAi) WBPaper00038381
- Y57E12AL.6: (RNAi) WBPaper00038381
- ZC247.1 (63 kDa sperm flagellar membrane protein): (RNAi) WBPaper00038381

Phenotype: germ cell compartment multinucleate
Germ cell compartments contain multiple nuclei.
Identifier: WBPhenotype:0001972
Parent terms: is a germ cell compartment nuclei number variant
